SC-102125 (TAF10)
Homo sapiens, Harmonizome dataset NURSA Protein Complexes

Set type: protein complex
Association: protein-protein complex associations by identification of protein in complex recovered using IP-MS
Measurement: protein complex by immuno-precipitation followed by mass spectrometry

Genes (219):
ABCF1, ACTB, ACTC1, ACTL6A, ACTN4, AHCY, AHNAK, AKAP8, ALDH16A1, ALDOA, ANXA1, ANXA2, ANXA5, APEX1, ARHGEF2, BASP1, BUB3, CANX, CBL, CBR1, CCAR1, CCAR2, CCT6A, CCT8, CHERP,
CKAP5, CLASP1, CLTC, COPA, CPSF6, CSE1L, CSRP1, DARS1, DDB1, DDX17, DDX39A, DDX3Y, DDX5, DERA, DHX9, DIDO1, DNAJB11, DNM2, DOCK7, DSG1, DSP, DYNC1H1, EEF1A1, EEF1A2, EEF1D,
EEF1G, EFTUD2, EIF2S1, EIF3CL, EIF4A1, EIF4A2, EIF4A3, EIF4H, ENO1, EPRS1, FASN, FEN1, FIP1L1, FLNA, FNBP4, FNTA, FTH1, FTL, FUBP1, GAPDH, GARS1, GJD2, GPI, GTF2I, GUSB,
H2BC10, HCFC1, HDGF, HDLBP, HMGB1, HNRNPA1, HNRNPA2B1, HNRNPD, HNRNPDL, HNRNPH2, HNRNPK, HNRNPL, HNRNPU, HSP90AA1, HSP90AB1, HSP90B1, HSPA1B, HSPA1L, HSPA4, HSPA5, HSPA6, HSPA8, HSPA9, HSPB1, HSPD1,
HUWE1, ILF2, IPO7, IQGAP1, KHDRBS1, KHSRP, KIF23, KPNA4, LARS1, LDHA, LDHB, LMNA, MATR3, MYH9, NACA, NDRG1, NONO, NPM1, NUCLEOLIN, NUDT21, NUMA1, NUP155, OSBPL3, OSBPL6, P4HB,
PABPC1, PARP1, PCBP2, PCMT1, PCNA, PDIA4, PDS5A, PEBP1, PFKP, PGAM1, PGK1, PHGDH, PKM, PLIN3, PPP1R12A, PPP1R12C, PPP2CA, PRDX2, PRKCSH, PSMB3, PTBP1, PUF60, RACGAP1, RAN, RANBP2,
RANGAP1, RBBP4, RBM10, RBM25, RBM39, RBM4, RCN1, RFC2, RIF1, RPL19, RPL8, RPLP0, RPS27A, RPS3, RPSA, RUVBL1, RUVBL2, SAFB, SCAF4, SEPTIN2, SEPTIN7, SEPTIN9, SET, SF3A1, SF3B1,
SF3B2, SF3B3, SFPQ, SMARCA4, SMARCC2, SMC1A, SMC3, SND1, SNRNP200, SNRNP70, SPTBN1, ST13, STIP1, SUPT7L, TAF10, TAF15, TAF2, TAF6L, TAF8, TAF9, TAOK2, TARDBP, TCOF1, TKT, TOP2A,
TOP2B, TPI1, TPM3, TPR, TRIM28, TTN, TUBA3E, TUBB, U2AF1, UBA1, VIM, WTAP, YBX1, YWHAB, YWHAE, YWHAG, YWHAQ, YWHAZ, ZBTB2
